Organism: Homo sapiens
Source: Enrichr library ARCHS4 TFs Coexp
Set type: genes whose expression correlates most with the named gene across public RNA-seq samples
Resource: http://amp.pharm.mssm.edu/archs4

Genes (299):
U2AF1L4, HMGB1P39, KLC3, TMEM213, PLA2G4F, CIDEA, CYP4F8, ZBTB3, UPF3A, RP11-617J18.1, LRRC36, CA6, UQCRHL, LY6G6C, RP11-208P4.1, MAS1, PRSS27, ZNF321P, SLC25A45, CSTL1, GEMIN6, RBM15, CRX, SLC52A1, NPFFR1,
MARCKSL1P2, ATP1A4, SBSN, GRAMD4P3, SPINK9, RP11-173G21.1, RP3-499B10.3, HLA-DPA1, FAM221A, RASGRP3, KPLCE, KRT10, VENTX, ACKR2, ALDH3B2, HS3ST6, NDUFB4P11, ZBTB8A, HLA-DPB1, CD69, OR7D2, SEC14L6, TMEM145, MED15P9, ZNF665,
CTD-2547L16.3, FAM153CP, GPR183, RP11-307A17.2, AC012454.4, SLC30A2, LY6D, RP11-249L21.4, CALML3, RP11-566K19.12, CTC-281F24.3, KCNK7, CIBAR1P2, SLC26A8, RP11-471B18.1, SERPINA12, LCE1B, CFAP92, C4orf36, RP11-473P24.2, HLA-DOA, NEK8, USHBP1, ALOX15B, RP11-555K12.1,
AC245100.1, ADAMTS4, C1orf167, CARD14, RP11-365F18.3, MGAT4C, RP11-10G12.2, LCE2D, RP11-266I3.1, APOBEC3D, AC013474.4, ZNF835, ADARB2, ZBTB8B, PLA2G4D, CA5A, ACTG1P9, TTC16, RP11-2I17.1, FAM177A1, MAP9, MTND4P16, CASP14, ZNF726, LCE2B,
AC073065.3, AL353898.1, RP11-270M14.1, HERC2P5, SPIRE2, RBMS1P1, ZNF283, IHO1, RPS6P20, TMEM266, MKRN9P, PPP3CC, HLA-DQB1, ZNF891, TMEM192, CFAP74, IZUMO2, RP11-680E19.1, AWAT2, NUGGC, ZNF750, CHMP1B, PCDH8, MDS2, FAM133DP,
SULT2B1, TRGV10, PRR19, DAPK2, DISP2, RP1-296G17.3, SCRG1, CD207, IL22RA2, TERB2, FOXN1, RP11-15G8.1, INPP5B, RP1-34L19.1, TAS2R4, AC005336.5, ZNF969P, RP11-99A14.1, ASB18, AC111200.2, PDE4C, NFKBIA, BNIP3P28, CYP4F22, ZNF793,
HERC6, ZNF70, IGFL2, SIGLEC11, PLA2G4E, CNR2, CARD18, AWAT1, CTD-2521M24.4, RP11-331G2.6, CERS3, TRIM69, XPNPEP3, CTB-134H23.3, PPP5D1P, DZANK1, WBP11P1, HMGB1P8, GGT6, XKR9, AC016712.1, HSPD1P6, ZNF8, ZNF527, P2RX5-TAX1BP3,
LYPD5, AC110926.4, CST6, CH17-125A10.1, LORICRIN, DGAT2L6, ACBD7, EFCAB11, APOOL, RUNX2, CEACAM19, PDCD6IPP2, CATSPER2, MRPS17P1, SOCS2, SPRR4, ZNF713, MTO1, CYP27C1, RPS6KA5, KB-1980E6.2, TSNAX, SACK1C, KRT79, OLAH,
PM20D1, KRT77, PXMP4, F2RL3, RILPL1, GSDMA, RP11-694O4.1, RP11-231P20.2, PTGES3L, ABCA17P, CEACAM22P, ADRA1A, LDHBP1, PCDHB1, RP11-339B9.1, HDDC3, LCE1C, SPRYD4, PSAPL1, DUSP18, WASHC2EP, RP11-229P13.2, CCDC27, RP5-1000K24.2, ZNF169,
TRIM73, DMKN, LRRC74B, LAMB4, LGALS7, PCDHA9, CCL27, PRRG4, ACSBG1, CTD-2542C24.2, MOGAT3, KCNG4, CHST6, ZNF791, CMB9-22P13.1, RP11-586D19.1, HRH4, KRT42P, MTND4P30, SHE, CALML5, PDZD7, HCAR1, TINCR, PTPN7,
ASPRV1, KRT2, KRT1, BNIPL, TMC7, MILR1, ZNF506, LYPD3, DUSP1, RP1L1, RP11-24M17.3, DDX50P1, GTF2IP7, TSLIG3C, FFAR4, ELOVL3, NMNAT1, AL049794.1, RSKR, ZDHHC24, CFAP97D1, LRMDA, AGO3, IGLV5-52, DNASE1L2,
RP11-111M22.2, C2orf92, GVQW1, WFDC5, CHRNB4, GLULP4, CD74, ZNF546, HSCB, CDSN, TLCD2, SLC60A2, PPIAL4F, KCTD19, CIDEB, AP003068.18, HCG4P11, LGALS7B, RP11-346I3.2, ACOXL, CHAF1B, RP11-570L14.1, FOXL2NB, ADGRD2

Gene list: HLA-DQB2 human tf ARCHS4 coexpression
